# Osmotic Stress iModulon

Organism: Pseudomonas syringae pv. tomato DC3000
Source: iModulonDB, dataset modulome
Method: independent component analysis of an RNA expression compendium
Expression variance explained: 2.05%

Member genes:
- osmC (PSPTO_0152): OsmC family protein [Post-translational modification, protein turnover,and chaperones]
- PSPTO_0155: dodecin domain-containing protein [Function unknown]
- PSPTO_0274: hypothetical protein
- PSPTO_0281: DNA binding protein
- PSPTO_0330: inhibitor of vertebrate lysozyme family protein [Function unknown]
- PSPTO_RS01765: DUF1328 domain-containing protein
- PSPTO_0332: hypothetical protein
- PSPTO_0675: alpha/beta hydrolase [Lipid transport and metabolism]
- PSPTO_0993: hypothetical protein
- PSPTO_1304: PA2169 family four-helix-bundle protein [Function unknown]
- PSPTO_1596: CsbD family protein
- PSPTO_1625: DUF3309 domain-containing protein [Function unknown]
- PSPTO_1631: osmoprotectant NAGGN system M42 family peptidase [Carbohydrate transport and metabolism]
- ngg (PSPTO_1632): N-acetylglutaminylglutamine synthetase [Coenzyme transport and metabolism]
- PSPTO_1803: HAMP domain-containing histidine kinase [Signal transduction mechanisms]
- PSPTO_1805: hypothetical protein [Cell motility]
- fdH (PSPTO_1875): glutathione-dependent formaldehyde dehydrogenase [Energy production and conversion]
- PSPTO_1885: LysE family translocator [Amino acid transport and metabolism]
- PSPTO_2049: DUF3509 domain-containing protein [Function unknown]
- PSPTO_2069: hypothetical protein
- PSPTO_RS11215: hypothetical protein
- PSPTO_RS12950: hypothetical protein
- fdhA-2 (PSPTO_2676): glutathione-independent formaldehyde dehydrogenase [Energy production and conversion]
- PSPTO_2677: glucose 1-dehydrogenase [Lipid transport and metabolism]
- PSPTO_2759: hypothetical protein
- PSPTO_2760: alpha-1,4-glucan--maltose-1-phosphate maltosyltransferase [Carbohydrate transport and metabolism]
- glgB (PSPTO_2762): 1,4-alpha-glucan branching protein GlgB [Nucleotide transport and metabolism]
- PSPTO_2895: hypothetical protein [Cell cycle control, cell division, chromosome partitioning]
- PSPTO_3131: acyl-CoA dehydrogenase family protein [Lipid transport and metabolism]
- PSPTO_3133: methyltransferase domain-containing protein [Translation, ribosomal structure and biogenesis]
- PSPTO_3134: glycosyltransferase family 2 protein [Cell wall/membrane/envelope biogenesis]
- PSPTO_3245: response regulator transcription factor [Signal transduction mechanisms]
- PSPTO_3270: hypothetical protein
- PSPTO_3271: hypothetical protein
- PSPTO_3465: Ku protein [Replication, recombination and repair]
- PSPTO_3478: DUF2789 domain-containing protein [Amino acid transport and metabolism]
- PSPTO_3542: hypothetical protein [Amino acid transport and metabolism]
- PSPTO_3687: sorbosone dehydrogenase family protein [Carbohydrate transport and metabolism]
- PSPTO_3688: membrane protein [Function unknown]
- PSPTO_3917: DUF2892 domain-containing protein [Function unknown]
- PSPTO_4330: transposase [Replication, recombination and repair]
- PSPTO_4484: BON domain-containing protein [Function unknown]
- PSPTO_4516: hypothetical protein
- PSPTO_4906: bacterioferritin [Inorganic ion transport and metabolism]
- PSPTO_RS25695: helix-turn-helix domain-containing protein
- PSPTO_RS25950: DUF1534 domain-containing protein
- katE (PSPTO_5263): catalase HPII [Inorganic ion transport and metabolism]
- PSPTO_5558: iron-containing redox enzyme family protein [Function unknown]
- PSPTO_5559: class I SAM-dependent methyltransferase [Translation, ribosomal structure and biogenesis]

Function: Osmotic/water stress resistance: osmoprotectants, compatible solute production; oxidative stress resistance 
Category: Stress Response
